# hic1

Organism: Homo sapiens
Source: Harmonizome dataset GeneRIF Biological Term Annotations
Set type: biological term
Association: gene-biological term associations from literature-supported statements describing functions of genes
Measurement: association by literature curation

hypermethylated in cancer 1. This gene functions as a growth regulatory and tumor repressor gene. Hypermethylation or deletion of the region of this gene have been associated with tumors and the contiguous-gene syndrome, Miller-Dieker syndrome. Alternative splicing of this gene results in multiple transcript variants. [provided by RefSeq, Sep 2010] (NCBI Entrez Gene Database, 3090)

Genes (29):
ACKR3, ADRB2, ARID1A, BCL2L1, CDKN1A, CDKN2A, CTBP1, CTNNB1, DAPK1, E2F1, EPHA2, FLNB, HIC1, HIC2, KRAS, LCN2, LRP8, MECOM, MGMT, MTA1, RASSF1, SFRP2, SIRT1, STAT3, TCF7L2,
TOB1, TP53, VLDLR, ZNF189
